Gene set: transformed
Species: Homo sapiens
Database: Harmonizome dataset GeneRIF Biological Term Annotations
Set type: biological term
Association: gene-biological term associations from literature-supported statements describing functions of genes
Measurement: association by literature curation

Genes (244):
CD58, PHLPP1, RHOG, HOXA9, MMP1, KLF5, SP1, NCR1, CEACAM1, PDPN, TP53, KRAS, AIFM3, VIM, RARB, PKP2, SQSTM1, IRF5, SERPINB9, BCL2, RXRG, ERAP2, GRK2, PDIA3, IL1B,
MMP2, FMR1, GHRHR, COIL, LSM4, SLC9A1, AKT3, IGFBP3, NUP107, CD34, SAPCD2, SLC35B4, BCL11B, VIP, PRKCI, STAT5B, EPOR, BECN1, MYLK, PRKCZ, ANKS1B, MAML1, FCRLB, MST1R, STAT3,
SKP2, EPHA2, EWSR1, PRDM1, HFE, TIPE1, TGFB1, PAK3, BIRC5, DNAJA3, IRS1, ADIPOR1, GPX2, ALK, RUVBL1, IRF3, TIMP2, IGF1, EN2, CDK2, OSM, IRF4, CEBPB, CXCL1, FABP7,
PTPRJ, PTN, RHOB, PLAAT4, E2F6, MAD2L1, ERBB2, MAP3K11, GSTP1, PTPRA, COQ8B, ID2, CYP1A1, CHEK1, LOX, CDKN1B, LGALS1, EZH2, ABL1, PDGFRA, PIN1, SLC29A1, FAS, STAT1, SCD,
IGF1R, GNB2, BRAF, BAG4, NOTCH1, ERAP1, CSE1L, GJA1, INTS6, SUZ12, CCL8, RGS17, CHUK, EP300, PTPRZ1, PTGS2, MIR125B1, YAP1, MMP9, TCIM, ELF3, PRMT5, TSC1, TERT, H3C15,
GHRH, ENOX2, IL33, SPRED2, EPO, CHP1, MEIS1, IL17A, PRKCD, PARK7, NFKB1, MAPK14, SEM1, MAPK1, COL2A1, PLAU, SDHD, BCL2L1, CFTR, LOXL2, CCDC6, DEK, SFRP1, PVT1, AICDA,
FOXM1, NR0B1, SPARC, NRAS, GJB2, ARHGEF26, POSTN, PTEN, ETS1, TNFRSF8, MAPK3, PRKAR1A, TMSB4X, PIK3CA, ABCA1, FBLN1, GZMB, HIVEP3, MAGEB2, AHR, RBBP7, KRT8, RB1, SPP1, BCR,
FXN, SRC, IDO1, PHACTR3, EDN1, PTTG1, LTBP1, TIMP1, MGMT, BTG2, HRAS, EZR, MIR506, CYP3A4, MYB, DLG1, IGF2R, SNW1, TNFRSF10B, CXCL8, IL2, CXCR3, FLI1, VEGFA, FUT4,
WT1, CEACAM5, MIR27A, JUN, GFPT2, TET2, MIR148A, RAD17, FPR1, ECT2, APC, IL6, YY1, MYC, NFE2L2, IL24, EGFR, CCND1, TUBG1, CDKN1A, CDH5, HMGA1, H3-4, SLC22A13, BRD4,
RASSF1, KIR3DL2, DKK1, PLAT, JAK2, HSPA1A, GNB1, JUNB, RCN1, KCNK9, CCN4, AOX1, IKBKB, ST14, IFNG, MAP2K1, DND1, CYP1A2, PTPN6
